MYBL1 (MYB proto-oncogene like 1)
Homo sapiens, ChEA3 tissue library, skin

Content: genes co-expressed with the factor in samples of this tissue

Co-expressed genes (300):
FGF5, SHCBP1, ANLN, SPDL1, ATAD2, SMURF2, CRIM1, CORO1C, CIP2A, TPX2, TOP2A, NCEH1, SMC4, RRM2, CDCA2, CEP55, BRIP1, ZNF367, BDNF, ECT2, TRAM2, GTSE1, TPM1, PDE1C, SGO2,
NCAPG, NECTIN3, NUTF2P5, FRMD6, FGF2, CKAP2L, KNL1, TRIO, MKI67, RACGAP1, BIRC2, PRC1, CCNA2, SMC2, KIF18B, C12orf75, KIF15, RP13-672B3.5, KIF11, DEPDC1, CLIC4, RP11-136F16.2, KIF23, MYPN, SACS,
RP13-26D14.2, RAD54L, GREM1, ATP8B1, FMN2, SGO1, RBM24, KIF4A, CLSPN, MTAPP2, KIF18A, LY6K, DCLK2, OXTR, FSTL1, ESCO2, SACK1D, RP1-131F15.2, STIL, KATNAL1, AURKA, NCAPH, CENPI, MYOCD, CCDC15,
TMPOP2, WDR76, LPXN, TRIP13, RAB3B, CDCA8, CTNNAL1, UHRF1, MCM10, CCDC85A, UAP1, CDCA3, NDC80, KIF20B, GLIPR1, CHCHD3P2, MELK, SLC4A4, KPNB1, TCF19, WDR62, ARHGAP11A, YWHAH, TEAD1, PLOD2,
ERCC6L, PRR11, NEK7, RGMB, NKX6-1, IKBIP, DONSON, NEK2, FEZ2, CENPL, RBL1, EXT1, DIAPH3, KCNMA1, FBXO5, TUBB3P2, FOXG1, CENPO, NUF2, FRMPD4, ALCAM, ASPH, RPL23AP81, DOCK10, PLK4,
BUB1, CDK1, SAMD4A, SKA1, SKA3, RRM1, USP13, PBK, TACC3, TUBA1B, CCBE1, TROAP, ATP13A3, TBX3, HJURP, HMMR, HSPA8, CDC6, ADAMTS6, NSD2, PDLIM5, SUZ12, KCNQ5, CENPN, SPAG5,
PRKCA, ATP2B1, SCN8A, LACTB, SOCS5, CENPF, CDC27, HERC4, PALM2AKAP2, ELAVL1, IQGAP3, SEPTIN14P12, NEXN, WNT5B, DEK, PLK1, RP11-474D14.2, DENND5B, RP11-541M12.3, RP11-28O3.1, NEMP1, RPS3AP1, TLE4, PALS1, CREB3L2,
NAV3, NRP1, ACTG1, TUBA1C, PLCB4, MCM8, MTCO1P29, POLA2, CH17-140K24.5, TMPO, BRCA2, ASPM, KIF14, IPO5, ESPL1, FOXM1, DTL, DHFRP1, RP11-290L1.4, CDH2, PCNPP1, PPM1AP1, DPF3, TOPBP1, PDHA1P1,
KIF20A, MASTL, LMO7, PSMD2, CENPA, TSLIG3A, CEP78, CAVIN1, DNAJC6, RP11-294L11.1, FANCI, SSR3, FANCB, RPL7L1, ZNF699, ZWINT, ITGB1, GJC1, UHMK1, B4GALNT1, DSEL, SYNJ2, SAPCD2, SLC25A3P2, RAD51AP1,
MCFD2, MACIR, NUSAP1, RNF182, SERTAD2, NETO2, DDX53, ACTR3, LRP12, ERLIN1, LAYN, CDC45, AC008522.1, SPC25, NEIL3, NCAPD2, BRIX1, GATA2, FLNC, TUBB4B, RP11-87N3.6, RFLNB, KIAA1549L, DENND5A, SRGAP2D,
INSYN2B, SLC9A7, FEN1, CIT, COX6B1P1, LAMC1, POLQ, GINS4, CTC-571O20.1, CXCL2, SCO1, NEDD1, EPG5, SLC8A1, C4orf46, ADAMTSL1, ZWILCH, CCT5, ASAP1, POLD3, APBB1IP, CALD1, CENPK, TPM4, CTPS1,
SETP6, SPANXN4, DCBLD1, CTD-2036J7.1, CCN1, PHLPP2, ANKRD13A, PRKAR2A, BUB3, AC009238.8, RASSF8, CLMP, RP11-193I22.2, HS3ST3A1, PABPC4L, AURKB, BRME1, DNMT1, SERPIND1, DLC1, TRHDE, XXBAC-B562F10.11, CDC20, RP4-814D15.1, OR4F14P
